P02739 De novo pyrimidine deoxyribonucleotide biosynthesis
Homo sapiens, miEAA, miRWalk Pathways mature

microRNAs (43):
hsa-let-7a-5p, hsa-let-7b-5p, hsa-let-7g-5p, hsa-let-7i-5p, hsa-miR-1-3p, hsa-miR-100-5p, hsa-miR-1226-3p, hsa-miR-1229-3p, hsa-miR-124-3p, hsa-miR-125a-5p, hsa-miR-125b-5p, hsa-miR-142-3p, hsa-miR-155-5p, hsa-miR-183-5p, hsa-miR-186-5p, hsa-miR-18a-3p, hsa-miR-192-5p, hsa-miR-193b-3p, hsa-miR-194-5p, hsa-miR-197-3p, hsa-miR-215-5p, hsa-miR-221-3p, hsa-miR-24-3p, hsa-miR-26a-5p, hsa-miR-26b-5p,
hsa-miR-27a-3p, hsa-miR-30a-5p, hsa-miR-30c-5p, hsa-miR-3176, hsa-miR-324-5p, hsa-miR-342-3p, hsa-miR-34a-5p, hsa-miR-375-3p, hsa-miR-423-5p, hsa-miR-425-5p, hsa-miR-450b-5p, hsa-miR-484, hsa-miR-615-3p, hsa-miR-7-5p, hsa-miR-744-5p, hsa-miR-877-3p, hsa-miR-92a-3p, hsa-miR-99a-5p
